Organism: Homo sapiens
Source: Human Phenotype Ontology gene annotations

Genes with this phenotype in their diseases (3):
- CLCN2 (chloride voltage-gated channel 2): epilepsy, idiopathic generalized, susceptibility to, 11 (OMIM:607628)
- EFHC1 (EF-hand domain containing 1): juvenile absence epilepsy 1 (OMIM:607631, 2/2)
- CACNB4 (calcium voltage-gated channel auxiliary subunit beta 4): epilepsy, idiopathic generalized, susceptibility to, 9 (OMIM:607682)

Phenotype: Bilateral tonic-clonic seizure on awakening
Bilateral tonic-clonic seizure of either generalized or focal onset occurring on or soon after wakening (typically within 90 minutes of waking, regardless of the time of day).
Identifier: HP:0007193
Synonyms: Generalised tonic-clonic seizures on awakening; Generalized tonic-clonic seizures on awakening; Morning generalised tonic-clonic seizures; Morning generalized tonic-clonic seizures
Parent terms: is a Bilateral tonic-clonic seizure
